Organism: Homo sapiens
Source: Gene Ontology annotations
Aspect: molecular function
Evidence codes: IBA biological aspect of ancestor; IDA direct assay; IEA electronic annotation; ISS sequence or structural similarity

Genes annotated directly (4):
- SELENOO (selenoprotein O): enables, IDA PMID:42167142
- ENPP5 (ectonucleotide pyrophosphatase/phosphodiesterase family member 5): enables, IDA PMID:28898552; ISS; IBA; IEA
- NUDT12 (nudix hydrolase 12): enables, IDA PMID:12790796; IEA
- NUDT13 (nudix hydrolase 13): enables, ISS; IEA

GO term: NAD+ diphosphatase activity
Catalysis of the reaction: NAD+ + H2O = AMP + NMN.
Identifier: GO:0000210
Synonyms: NAD(+) pyrophosphatase activity; NAD+ phosphohydrolase activity; NAD+ pyrophosphatase activity
Parent terms: is a dinucleotide phosphatase activity
